microRNA set: GO0005125 cytokine activity
Species: Mus musculus
Database: miEAA, miRWalk GO mature

microRNAs (37):
- mmu-miR-301b-3p
- mmu-miR-15a-5p
- mmu-miR-27a-3p
- mmu-miR-140-5p
- mmu-miR-324-3p
- mmu-miR-122-5p
- mmu-miR-21a-5p
- mmu-miR-24-3p
- mmu-mir-483
- mmu-miR-466l-3p
- mmu-miR-20b-5p
- mmu-miR-503-5p
- mmu-miR-149-5p
- mmu-miR-541-5p
- mmu-miR-146a-5p
- mmu-miR-9-5p
- mmu-miR-223-3p
- mmu-miR-124-3p
- mmu-miR-17-5p
- mmu-miR-34b-5p
- mmu-miR-351-5p
- mmu-miR-106b-5p
- mmu-miR-27b-3p
- mmu-miR-758-3p
- mmu-miR-16-5p
- mmu-miR-30a-5p
- mmu-miR-93-5p
- mmu-miR-20a-5p
- mmu-let-7a-5p
- mmu-miR-150-5p
- mmu-miR-19b-3p
- mmu-miR-125b-5p
- mmu-miR-340-5p
- mmu-miR-142a-3p
- mmu-miR-298-5p
- mmu-miR-26a-5p
- mmu-miR-425-5p
